Organism: Arabidopsis thaliana
Source: Gene Ontology annotations
Aspect: biological process
Evidence codes: IMP mutant phenotype

Genes annotated directly (3):
- BS1 (activation-tagged BRI1(brassinosteroid-insensitive 1)-suppressor 1): acts upstream of or within, IMP PMID:20220754
- WOL (CHASE domain containing histidine kinase protein): acts upstream of or within, IMP PMID:11114883
- TIL1 (DNA polymerase epsilon catalytic subunit): acts upstream of or within, IMP PMID:16278345

GO term: embryonic root morphogenesis
The process in which the anatomical structures of the embryonic root are generated and organized.
Identifier: GO:0010086
Parent terms: is a root morphogenesis; is a embryonic morphogenesis
